Organism: Mus musculus
Source: miEAA, GO Annotations indirect mature

microRNAs (3):
- mmu-miR-148a-3p
- mmu-miR-324-3p
- mmu-miR-494-3p

microRNA set: positive regulation of dephosphorylation (GO:0035306)
